Organism: Mus musculus
Source: Mouse Genome Informatics, Mammalian Phenotype annotations of single-gene genotypes

Genes whose perturbation gives this phenotype (1):
- Abcb1a (ATP-binding cassette, sub-family B member 1A): Abcb1a<tm1Bor>/Abcb1a<tm1Bor> PMID:9820555

Phenotype: mucous diarrhea
presence of considerable mucous in the stools
Identifier: MP:0005037
Synonyms: anal mucous discharge; mucoid diarrhea; mucous diarrhoea
Parent terms: is a diarrhea
